# peroxisome matrix targeting signal-2 binding (GO:0005053)

Organism: Homo sapiens
Source: miEAA, GO Annotations indirect mature

microRNAs (26):
hsa-miR-4263, hsa-miR-4668-5p, hsa-miR-548a-5p, hsa-miR-548ab, hsa-miR-548ad-5p, hsa-miR-548ae-5p, hsa-miR-548ak, hsa-miR-548am-5p, hsa-miR-548ap-5p, hsa-miR-548aq-5p, hsa-miR-548ar-5p, hsa-miR-548as-5p, hsa-miR-548au-5p, hsa-miR-548ay-5p, hsa-miR-548b-5p, hsa-miR-548bb-5p, hsa-miR-548c-5p, hsa-miR-548d-5p, hsa-miR-548h-5p, hsa-miR-548i, hsa-miR-548j-5p, hsa-miR-548n, hsa-miR-548o-5p, hsa-miR-548w, hsa-miR-548y,
hsa-miR-559
